Organism: Homo sapiens
Source: Harmonizome dataset GeneSigDB Published Gene Signatures
Set type: PubMedID
Association: gene-PubMedID associations by PubMedID of publication reporting gene signature
Measurement: association by data aggregation

Genes (20):
- ABCD2 (ATP binding cassette subfamily D member 2)
- CADPS (calcium dependent secretion activator)
- CCN1 (cellular communication network factor 1)
- CHKA (choline kinase alpha)
- CYP1A1 (cytochrome P450 family 1 subfamily A member 1)
- CYP1B1 (cytochrome P450 family 1 subfamily B member 1)
- ESM1 (endothelial cell specific molecule 1)
- FOS (Fos proto-oncogene, AP-1 transcription factor subunit)
- GLRX (glutaredoxin)
- GSTM2 (glutathione S-transferase mu 2)
- IPCEF1 (interaction protein for cytohesin exchange factors 1)
- KIF3C (kinesin family member 3C)
- ME1 (malic enzyme 1)
- NQO1 (NAD(P)H quinone dehydrogenase 1)
- NR4A1 (nuclear receptor subfamily 4 group A member 1)
- NTF3 (neurotrophin 3)
- RESP18 (regulated endocrine specific protein 18)
- SERPINA7 (serpin family A member 7)
- SLC4A4 (solute carrier family 4 member 4)
- SRPX (sushi repeat containing protein X-linked)

Gene list: 16611858-AhRSetAnnotation
Study: PMID:16611858
Link: http://genesigdb.org/genesigdb/signaturedetail.jsp?signatureId=16611858-AhRSetAnnotation
